Organism: Homo sapiens
Source: MSigDB 2026.2.Hs, GO biological process

Members (119):
- SHISA6 (shisa family member 6)
- EPB41L3 (erythrocyte membrane protein band 4.1 like 3)
- HRAS (HRas proto-oncogene, GTPase)
- USP6 (ubiquitin specific peptidase 6)
- RAB8A (RAB8A, member RAS oncogene family)
- EPS8 (EGFR pathway substrate 8, signaling adaptor)
- EXOC4 (exocyst complex component 4)
- C1QL2 (complement C1q like 2)
- PPP3R1 (protein phosphatase 3 regulatory subunit B, alpha)
- MDM2 (MDM2 proto-oncogene)
- PRKN (parkin RBR E3 ubiquitin protein ligase)
- VWC2 (von Willebrand factor C domain containing 2)
- SCRIB (scribble planar cell polarity protein)
- CNIH3 (cornichon family AMPA receptor auxiliary protein 3)
- ITGB3 (integrin subunit beta 3)
- SST (somatostatin)
- IQSEC3 (IQ motif and Sec7 domain ArfGEF 3)
- PRKCI (protein kinase C iota)
- AP2M1 (adaptor related protein complex 2 subunit mu 1)
- CACNG5 (calcium voltage-gated channel auxiliary subunit gamma 5)
- PPFIA1 (PPFI scaffold protein A1)
- MAP2K1 (mitogen-activated protein kinase kinase 1)
- AP2B1 (adaptor related protein complex 2 subunit beta 1)
- LRRC7 (leucine rich repeat containing 7)
- VAC14 (VAC14 component of PIKFYVE complex)
- CACNG3 (calcium voltage-gated channel auxiliary subunit gamma 3)
- NRG1 (neuregulin 1)
- HIP1 (huntingtin interacting protein 1)
- GPC4 (glypican 4)
- TMEM108 (transmembrane protein 108)
- FRRS1L (ferric chelate reductase 1 like)
- VPS26B (VPS26 retromer complex component B)
- CACNG4 (calcium voltage-gated channel auxiliary subunit gamma 4)
- EFNB2 (ephrin B2)
- DRD4 (dopamine receptor D4)
- RABEP1 (rabaptin, RAB GTPase binding effector protein 1)
- RAB11A (RAB11A, member RAS oncogene family)
- FLOT2 (flotillin 2)
- SACM1L (SAC1 like phosphatidylinositide phosphatase)
- NUMB (NUMB endocytic adaptor protein)
- GABARAP (GABA type A receptor-associated protein)
- CACNG8 (calcium voltage-gated channel auxiliary subunit gamma 8)
- LHFPL4 (LHFPL tetraspan subfamily member 4)
- MYO6 (myosin VI)
- SYT17 (synaptotagmin 17)
- RAP1A (RAP1A, member of RAS oncogene family)
- LPAR1 (lysophosphatidic acid receptor 1)
- NSG1 (neuronal vesicle trafficking associated 1)
- EPS15 (epidermal growth factor receptor pathway substrate 15)
- CPT1C (carnitine palmitoyltransferase 1C)
- CACNG2 (calcium voltage-gated channel auxiliary subunit gamma 2)
- RAP2A (RAP2A, member of RAS oncogene family)
- AP3M1 (adaptor related protein complex 3 subunit mu 1)
- GRID2 (glutamate ionotropic receptor delta type subunit 2)
- ARHGAP44 (Rho GTPase activating protein 44)
- HPCA (hippocalcin)
- AP2S1 (adaptor related protein complex 2 subunit sigma 1)
- GRID1 (glutamate ionotropic receptor delta type subunit 1)
- ERBB4 (erb-b2 receptor tyrosine kinase 4)
- USP46 (ubiquitin specific peptidase 46)
- CPLX1 (complexin 1)
- VPS35 (VPS35 retromer complex component)
- RDX (radixin)
- DLG4 (discs large MAGUK scaffold protein 4)
- OGT (O-linked N-acetylglucosamine (GlcNAc) transferase)
- OPHN1 (oligophrenin 1)
- OLFM1 (olfactomedin 1)
- CTNND1 (catenin delta 1)
- GPHN (gephyrin)
- SNX6 (sorting nexin 6)
- HSP90AA1 (heat shock protein 90 alpha family class A member 1)
- AP2A1 (adaptor related protein complex 2 subunit alpha 1)
- RNF216 (ring finger protein 216)
- TRAF6 (TNF receptor associated factor 6)
- ALS2 (alsin Rho guanine nucleotide exchange factor ALS2)
- ERBB2 (erb-b2 receptor tyrosine kinase 2)
- GRIP1 (glutamate receptor interacting protein 1)
- NPTX1 (neuronal pentraxin 1)
- GHSR (growth hormone secretagogue receptor)
- C1QL3 (complement C1q like 3)
- STX4 (syntaxin 4)
- NSG2 (neuronal vesicle trafficking associated 2)
- SLC12A5 (solute carrier family 12 member 5)
- TFRC (transferrin receptor)
- ADAM10 (ADAM metallopeptidase domain 10)
- ARC (activity regulated cytoskeleton associated protein)
- ZDHHC5 (zDHHC palmitoyltransferase 5)
- NCDN (neurochondrin)
- RAPSN (receptor associated protein of the synapse)
- RALA (RAS like proto-oncogene A)
- CACNG7 (calcium voltage-gated channel auxiliary subunit gamma 7)
- GIT1 (GIT ArfGAP 1)
- DAG1 (dystroglycan 1)
- AGAP3 (ArfGAP with GTPase domain, ankyrin repeat and PH domain 3)
- SUSD4 (sushi domain containing 4)
- DLG1 (discs large MAGUK scaffold protein 1)
- SNX27 (sorting nexin 27)
- GPC6 (glypican 6)
- NETO1 (neuropilin and tolloid like 1)
- IQSEC2 (IQ motif and Sec7 domain ArfGEF 2)
- GRID2IP (Grid2 interacting protein)
- INPP4A (inositol polyphosphate-4-phosphatase type I A)
- DLG3 (discs large MAGUK scaffold protein 3)
- NETO2 (neuropilin and tolloid like 2)
- GRIPAP1 (GRIP1 associated protein 1)
- ATAD1 (ATPase family AAA domain containing 1)
- SHROOM4 (shroom family member 4)
- ATG5 (autophagy related 5)
- AP2A2 (adaptor related protein complex 2 subunit alpha 2)
- GSG1L (GSG1 like)
- GRIP2 (glutamate receptor interacting protein 2)
- CALY (calcyon neuron specific vesicular protein)
- ZDHHC2 (zDHHC palmitoyltransferase 2)
- LGI1 (leucine rich glioma inactivated 1)
- TAMALIN (trafficking regulator and scaffold protein tamalin)
- DLG2 (discs large MAGUK scaffold protein 2)
- STX3 (syntaxin 3)
- IQSEC1 (IQ motif and Sec7 domain ArfGEF 1)
- PIP5K1C (phosphatidylinositol-4-phosphate 5-kinase type 1 gamma)

Set: GOBP_REGULATION_OF_POSTSYNAPTIC_MEMBRANE_NEUROTRANSMITTER_RECEPTOR_LEVELS
regulation of postsynaptic membrane neurotransmitter receptor levels
Exact source: GO:0099072
